Organism: Homo sapiens
Source: Human Reference Atlas ASCT+B tables
Organ: lung

Gene markers (8):
PTPRC CLEC7A FCGR3B C1orf162 CORO1A CD53 FCER1G CSF3R

Protein markers (3):
FCGR3B, FUT4, PTPRC

Cell type: neutrophil, lung
Located in: immune system of respiratory tract
